# anterior pro-rhombomere neural crest

Organism: Mus musculus
Source: Alliance of Genome Resources curated wild-type expression
Aspect: anatomical structure

Genes expressed here (2):
- Itga4 (integrin alpha 4): (TS13, immunohistochemistry) PMID:9758701
- Crabp1 (cellular retinoic acid binding protein I): (TS13, RNA in situ) PMID:1333403

Identifier: EMAPA:16152
Parent terms: is a future hindbrain neural crest; part of anterior pro-rhombomere neural fold
